Relations of Homo sapiens LTBP3 in MSigDB transcription factor motif sets, through Pathway Commons

LTBP3 has its expression controlled by ATP12A; ESRRA; ETS2; JUN; KLF12; LEF1; NR3C1; PITX2; RUNX1; TCF3; TFCP2; VSX1.